Organism: Rattus norvegicus
Source: miEAA, miRBase Seed family mature

microRNAs (1):
- rno-miR-203a-5p

microRNA set: GUGGUUC
